Organism: Drosophila melanogaster
Source: ChIP-Atlas target genes
Method: ChIP-seq peaks within 1 kb of the transcription start site, averaged over public experiments; at most 1,000 genes are listed

Genes ranked by mean peak score (1000):
mtSSB, ave, Rpn6, RhoGAP93B, CG5916, Mic26-27, Nrg, Creld, kibra, CG8613, Capr, RpL32, CG7943, CG32939, CG18542, Ube3a, CG7600, TAF1C-like, MESK2, eca, p24-2, Unc-115b, CG11857, CG4502, Hacl,
His2B:CG33904, His2B:CG33898, His2B:CG33896, His2B:CG33894, His2B:CG33892, His2B:CG33890, His2A:CG33865, His2A:CG33862, His2A:CG33850, His2A:CG33847, His2A:CG33844, His2A:CG33841, His2A:CG33838, His2A:CG33835, His2A:CG33832, His2A:CG33808, Dpit47, Adf1, SCCRO4, Pex23, His2B:CG33868, mnb, Gp150, CG6788, MED7,
Cap-H2, osa, Pxt, CG6325, Snx27, OstDelta, CG14488, janB, janA, Sry-beta, Sry-alpha, CG1965, CG1105, His2B:CG33910, His2B:CG33908, His2B:CG33906, His2B:CG33902, His2B:CG33900, His2B:CG33888, His2B:CG33886, His2B:CG33884, His2B:CG33882, His2B:CG33880, His2B:CG33878, His2B:CG33876,
His2B:CG33874, His2B:CG33872, His2B:CG33870, Prosalpha7, CG1671, mth, Ptpmeg, hts, CalpA, CG4281, CG14054, Coq7, mRpL39, Prosbeta2, mi, RabX1, eIF3f1, CG31122, Unc50, CG8043, CG11755, pug, CG46459, CG14683, CG17129,
Lk, CG34039, SMC1, Hsp68, Epg5, rngo, Cdc50, PGAP3, Hsepi, Pym, Paip2, shtd, CG6299, CG6294, CG13096, pds5, Mppe, CG9636, CG33722, CG18749, hdm, Ykt6, spin, PRL-1, EndoGI,
tej, XNP, CG5116, CG42488, Vps36, Liprin-beta, CG1142, CG13692, CG11885, CG12163, bun, RhoGAP68F, ND-SGDH, Oatp30B, CG2924, Pep, nsl1, c(3)G, Acyp2, PolA1, CG14657, jagn, Flo2, CG32590, Grx5,
stx, ras, CG9215, CG8097, Usp47, DnaJ-1, a10, Fit2, eIF3c, CCHa1-R, Naa30A, CG11409, gammaCOP, M6, Glg1, pad, SF2, nclb, CG30016, CG30015, Kyat, vimar, CG30156, CG17002, snama,
cyst, Hsp70Ba, Zdhhc8, BCL7-like, CG12096, CG11964, Bap60, CG4853, NAT1, PIG-C, Dpm2, CG12016, klar, BORCS6, CG5510, CG9641, CG3165, Rs1, CG30373, Pif1B, Pif1A, CCT7, Sirt7, Sec24CD, CG14441,
CG14440, Regnase-1, eIF4E6, CG1951, nmo, Pop4, udd, Cul4, Pcif1, row, rb, CHOp24, Bulli, CG10147, FAM21, CG11180, prg, Agpat2, Spec2, RpL13A, Dph4, Atx2, Ubc7, SMC3, mRpL4,
CG4440, Pp2A-29B, CSN8, aurA, CG3281, RpS7, Anp, Cep135, CaBP1, CheA56a, CG30122, His4:CG33909, His4:CG33905, His4:CG33903, His4:CG33901, His4:CG33889, His4:CG33887, His4:CG33885, His4:CG33883, His4:CG31611, His3:CG33866, His3:CG33863, His3:CG33860, His3:CG33857, His3:CG33854,
His3:CG33851, His3:CG33848, His3:CG33845, His3:CG33842, His3:CG33839, His3:CG33836, His3:CG33833, His3:CG33830, His3:CG33827, His3:CG33824, His3:CG33821, His3:CG33818, His3:CG33815, His3:CG33812, His3:CG33809, His3:CG33806, His3:CG33803, His3:CG31613, Mtch, Mkp, CG34140, CG5273, Sf3b1, Nle, GC1,
CG12213, Dbp45A, CG13742, jvl, eff, Tango6, Nak, Usp5, BtbVII, Chc, CG7650, CG15362, CG15356, Jwa, Smurf, CG30349, CG30105, CCT8, Tpr2, Sumo, stl, CycB, pon, Alms1a, CG6761,
CG16711, CG5174, PGAP5, Ubc6, Spn, Ndfip, Krn, CG7484, mRpL42, PIG-N, nanos, CG11779, mrn, CG12301, CrebB, Wdr33, CG2182, Pvr, Vps45, CG9393, su(sable), Srp14, EloB, Dredd, milt,
Sik3, TTLL4A, Sec23, MTA1-like, Hil, CG9945, fra, Bka, Atg14, U4-U6-60K, CG7564, bigmax, Hmu, RpS2, wake, loco, Hsp110, tHMG1, CCT1, Mcm5, Art1, Rrp46, Irp-1B, gb, CG5815,
fy, emb, aux, CG31516, su(w[a]), alph, CG31041, Tnpo-SR, Snapin, HemK2, CG46398, Pex10, CG12099, Sf3a1, Irc, ND-B14.5A, CG18596, Spx, Rbcn-3A, shi, Kpc1, CG42542, sov, Mgat1, CG43308,
rux, MCTS1, Nup358, CkIalpha, mute, PIG-V, Nipsnap, asp, Atpalpha, CG11030, dome, Ubqn, dgrn, Sec20, CG4612, Brca2, Syx5, CG5861, Sirt4, CG4119, Pde11, CG15160, Su(var)2-HP2, Sec61beta, dUTPase,
Art8, Dpm3, HDAC6, CG9114, Tfb1, Arc2, Vps16A, TrpRS, RpS10b, UQCR-14, IntS8, Plap, CG31922, Mms19, Kat60, Odj, ATbp, Vps15, CG8420, Ptp61F, 312, CG3760, CG30427, CNBP, CG9849,
chk, CG45092, lost, CG9853, Usp1, PpD3, CG12948, fwe, CkIIalpha-i1, Rab35, ewg, CG3777, l(3)73Ah, CG32163, NiPp1, CG6805, CG4622, CG11413, Coa8, CG14818, Smg5, CG3744, CG31381, CG11089, Ance,
sra, CG42271, Bin1, RpS28a, Mgat2, Axn, wgn, IntS4, foi, GstO1, fax, Serinc, RpS30, RIOK2, GlnRS, Apt1, ssx, inc, CG14795, CG8149, Sec3, COX7B, CG10347, ATP7, CG7457,
mbt, Nph, Nlp, CG5757, CG5098, Asator, omd, flfl, viaf, Scm, Nup153, Dh44, CG9784, Rab21, Coa7, drn, RNaseX25, CG9135, Slbp, Rpn2, CG13766, CG9776, CG14645, COX7A, Arl2,
RpS13, Vap33, Sec61alpha, Daxx, TAF1B, Invadolysin, CG42759, wmd, levy, garz, CG8841, IKKepsilon, CG31678, CG14561, Ino80, Aptx, Map205, CG12118, ssh, Nmnat, CG16952, rump, RpL18A, MESR4, Atf-2,
smid, SMSr, boca, Vps13, Rpe, CG5004, Rab10, CG17068, Yip1d1, btn, bic, Efa6, CG17574, Rab30, Caper, hfw, Mur2B, CG3740, a6, scny, Ppat-Dpck, CG4707, CG42361, CG42360, CG1407,
CG12129, RtcB, CG31683, CG18858, Ggt-1, Rab19, Cul5, Bicra, Vago, CG2076, Usp7, TER94, CG31687, elm, Trp1, STUB1, MED27, Tmem63, Socs16D, uno, CG9175, jigr1, Hira, kz, fs(1)K10,
Rrp40, Nsun5, Eno, CG42359, epsilonCOP, KFase, CG15073, hppy, mRpS17, Nop60B, sav, Ublcp1, Rga, Atu, Klp67A, CG4452, Or9a, Neb-cGP, spas, mthl2, TM9SF3, Miro, Rab39, Pdp, ast,
S, Fibp, Deaf1, lmgB, lmgA, CG17834, CG10864, sud1, PIG-S, CG11168, Ccdc85, MCU, Cap-D2, Bub3, Zip99C, Rpn10, CG34133, Sema1a, Sar1, Hcs, HDAC3, CG45100, Taf7, EMC1, TfIIFalpha,
CG1024, psidin, Spag1, PIG-L, wapl, sw, CG30389, pod1, C3G, ND-ASHI, Fum1, PIG-U, CG13097, Hsp83, Hip1, CG14965, beta-PheRS, wfs1, Nup133, gzl, Ehbp1, Cubn2, CG14130, CG31493, CG15118,
CG15111, Cdc23, Top1, CG8405, CG10616, Desat1, CG46427, CG17207, mys, fs(1)h, mRpL17, Tudor-SN, CG34263, CG2224, CDase, Lap1, CG14442, Agps, l(2)k01209, cnk, Xbp1, Spt3, DCAF12, CG9406, CG3732,
RfC3, Pop2, CG6928, Phb1, SERCA, rno, mri, Scsalpha1, Cdep, Ptpmeg2, THG, Rnmt, CG8950, Mov10, mRF1, CG9426, Hsp70Ab, Hsp70Aa, bocks, CG8312, blp, Dys, CG5478, Ccm3, CG6136,
Hsp60A, her, Trpgamma, cpb, CG8617, Trax, Cog2, THADA, Hers, RpL26, CG3902, Der-2, brun, CG2614, pan, Nrd1, CG1847, SmB, KdelR, nonC, CG9003, CG34228, trio, sau, CG9205,
CG15387, Polr2J, CG15141, raskol, tud, lqf, hop, Upf1, Tim8, CG10565, Papss, lilli, NTPase, rut, RanBPM, side-VII, Pnn, CG4610, GCS2beta, CG5131, CG44774, SmD3, Oda, tant, Jon65Ai,
lectin-22C, Su(dx), CycT, ArfGAP1, Vps29, Tfb4, CG31106, Saysd1, Fnta, mxc, Larp7, SdhBL, Flacc, Stt3B, CG11839, eIF3a, CG1074, homer, Liprin-alpha, mib1, bcn92, slo, Ppox, Idh3b, Torsin,
Cbp80, mre11, l(3)psg2, eIF2gamma, Su(var)3-9, Set, mRpL47, Kdm3, CG8176, vers, CG7326, Dora, RtGEF, Rad51D, La, CG8046, snf, eIF2Balpha, Vps13B, Cdk7, Cisd2, Brd8, pix, Ttc19, Srp68,
Acn, Rtf1, Phm, Pask, RIC-3, Sou, P58IPK, Tsr1, Actbeta, okr, CG3558, conv, Sps1, wac, DIP2, Wdr92, Prestin, CG32554, Tsp39D, bsd, CG8321, vilya, dwg, ref(2)P, msl-1,
CG10336, eIF1A, Vps39, ms(3)K81, Rb97D, Pax, CG5500, CG13085, Alp12, Meltrin, CG8578, ArgRS, zf30C, wcy, CG4949, Zip48C, CG14270, CG10803, bdg, dlg1, CG9044, Pop1, Mlc-c, Vps13D, Npl4,
CG10973, myo, ey, Girdin, MnM, GAA1, vib, CG4554, usp, CG4313, Actn, CG31974, CG11454, Dus4, cert, Kap3, CG34348, mip120, chm, EMC3, Dpy-30L1, Spred, Lhr, Bap55, BEAF-32,
CG3548, ATPsynF, grsm, Spc25, z, boi, trus, lds, CG10445, Pi3K68D, CkIIbeta, Ns3, CG7115, SkpA, Hmt4-20, Crtc, BubR1, Mob2, Mapmodulin, PhKgamma, yellow-f2, CG7488, CG3609, CG15390, Atxn7,
fln, Nca, CG7646, Polr1D, brat, Alg9, CG3420, CG6845, CG6420, CG14244, heph, CG2003, Aatf, kis, mgr, Irbp, JMJD6, Muted, CG7071, bai, Ythdf, kto, dock, CG3862, polybromo,
Rme-8, X11L, tkv, cm, sloth2, sloth1, RpL34a, Trmt61, Rubicon, RpL6, HSPC300, CG3163, fmt, CG7376, larp, corolla, ND-24, RpL36, Mybbp1A, Tao, Cdk2, mu2, Cnb, mam, sob,
CG17343, Sac1, Psf1, CG32318, RhoGAPp190, Hmr, CG2124, vig, grau, CG9346, RN-tre, Rab6, Phae1, Rab2, Mob4, Iswi, CG33672, Mvk, CG17712, CG17648, RpS29, Pi3K92E, Lrrk, gudu, CG5149,
CG9515, Argl, Syt14, CG9795, CG7920, Cortactin, AnxB9, kug, CG46309, PAN3, Lam, Hel25E, E2f1, CG13917, CG10038, l(2)34Fd, Rab14, RpL7-like, JhI-21, CG34164, Atx-1, eRF1, Ubr1, Rbbp5, Ptip

Factor: l_1_sc
